cervical mucinous adenocarcinoma
Drosophila melanogaster, Alliance of Genome Resources disease annotations

A cervical adenocarcinoma that derives from mucin producing epithelial cells.

Identifier: DOID:3701
Parent terms: is a mucinous adenocarcinoma; is a cervical adenocarcinoma
Evidence codes: IEA electronic annotation

Associated genes (1):
- Lkb1 (Lkb1 kinase): implicated via orthology, IEA based on STK11 (Hsa)
